GO term: RNA endonuclease activity producing 3'-phosphomonoesters, hydrolytic mechanism
Species: Mus musculus
Database: Gene Ontology annotations
Description: Catalysis of the hydrolysis of ester linkages within ribonucleic acids by creating internal breaks to yield 3'-phosphomonoesters.
Identifier: GO:0016892
Synonyms: endoribonuclease activity, producing 3'-phosphomonoesters; endoribonuclease activity, producing other than 5'-phosphomonoesters
Parent terms: is a RNA endonuclease activity; is a hydrolase activity, acting on ester bonds
Aspect: molecular function
Evidence codes: ISO sequence orthology; ISS sequence or structural similarity

Genes annotated directly (1):
- Rida (reactive intermediate imine deaminase A homolog): enables, ISS; ISO
